# primary methylamine oxidase activity

Organism: Gallus gallus
Source: Gene Ontology annotations
Aspect: molecular function
Evidence codes: IBA biological aspect of ancestor; IEA electronic annotation

Catalysis of the reaction: a primary methyl amine + H2O + O2 = an aldehyde + H2O2 + NH4+.

Genes annotated directly (4):
- MAOA (monoamine oxidase A): enables, IBA; IEA
- MAOB (monoamine oxidase B): enables, IBA; IEA
- AOC1 (amine oxidase, copper containing 1): enables, IEA; IBA
- AOC3 (amine oxidase, copper containing 3): enables, IEA; IBA

Further genes annotated to more specific terms (2):
- DAO (D-amino acid oxidase)
- IL4I1 (interleukin 4 induced 1)

Identifier: GO:0008131
Synonyms: primary-amine:oxygen oxidoreductase (deaminating) activity
Parent terms: is a monoamine oxidase activity
Child terms with annotated genes: L-amino-acid oxidase activity (1); D-amino-acid oxidase activity (1)
